# bronchopulmonary dysplasia

Organism: Homo sapiens
Source: Rat Genome Database disease ontology annotations
Evidence codes: EXP inferred from experiment; IAGP association of genotype and phenotype; IDA direct assay; IEP expression pattern; ISO sequence orthology

A lung disease that is characterized by underdeveloped lungs in newborns that can be easily irritated or inflamed after birth resulting in damage to the alveoli of the lungs and bronchi. Most newborns who develop BPD are born more than 10 weeks before their due dates, weigh less than 2 pounds at birth, and have breathing problems.

Genes annotated directly (38):
- BAX (BCL2 associated X, apoptosis regulator): ISO PMID:26431790
- BID (BH3 interacting domain death agonist): ISO PMID:26431790
- CASP3 (caspase 3): ISO PMID:26431790
- CASP8 (caspase 8): ISO PMID:26431790
- CASP9 (caspase 9): ISO PMID:26431790
- CAT (catalase): ISO PMID:19693467
- CCBE1 (collagen and calcium binding EGF domains 1): IAGP from ClinVar PMID:22239599
- CCL7 (C-C motif chemokine ligand 7): ISO PMID:16888287
- CD209 (CD209 molecule): IEP PMID:20050784
- CHI3L1 (chitinase 3 like 1): IEP PMID:20558631
- CXCL1 (C-X-C motif chemokine ligand 1): ISO PMID:19951473
- DAG1 (dystroglycan 1): IAGP PMID:17196572
- EDN1 (endothelin 1): ISO PMID:20647310
- EPAS1 (endothelial PAS domain protein 1): treatment, ISO PMID:23065129
- FLT1 (fms related receptor tyrosine kinase 1): IDA PMID:22003089
- GSTM1 (glutathione S-transferase mu 1): susceptibility, IAGP PMID:24120392
- GSTP1 (glutathione S-transferase pi 1): susceptibility, IAGP PMID:14726935
- GSTT1 (glutathione S-transferase theta 1): susceptibility, IAGP PMID:24120392
- H19 (H19 imprinted maternally expressed transcript): ameliorates, ISO PMID:33285606
- HIF1A (hypoxia inducible factor 1 subunit alpha): ISO PMID:26431790 | treatment, ISO PMID:23065129
- IL1B (interleukin 1 beta): EXP from CTD PMID:16813970; IEP PMID:15539764
- IL1RN (interleukin 1 receptor antagonist): IEP PMID:15539764 | susceptibility, IAGP PMID:22882323
- MBL2 (mannose binding lectin 2): susceptibility, IAGP PMID:22882323
- MIF (macrophage migration inhibitory factor): IEP PMID:18097062
- MMP9 (matrix metallopeptidase 9): ISO PMID:19097983
- MUC1 (mucin 1, cell surface associated): severity, IEP PMID:18025794
- NFKBIA (NFKB inhibitor alpha): exacerbates, IAGP PMID:23487427
- POGZ (pogo transposable element derived with ZNF domain): IAGP from ClinVar PMID:25741868
- POSTN (periostin): EXP from CTD PMID:22363622
- SCGB1A1 (secretoglobin family 1A member 1): IEP PMID:11435254
- SERPINE1 (serpin family E member 1): IEP PMID:25140773
- SFTPA1 (surfactant protein A1): IAGP PMID:17264398 | susceptibility, IAGP PMID:11105614
- SFTPB (surfactant protein B): IAGP PMID:15102713; IAGP PMID:17264398 | susceptibility, IAGP PMID:12424586; IAGP PMID:26045806
- SFTPD (surfactant protein D): IAGP PMID:17264398
- TNF (tumor necrosis factor): severity, IAGP PMID:15286263
- TP53 (tumor protein p53): ISO PMID:26431790
- TXN (thioredoxin): EXP from CTD PMID:20812253
- VDR (vitamin D receptor): susceptibility, IAGP PMID:24796371

Shown not to apply (1):
- TNF : no association, IAGP PMID:15286263

Identifier: DOID:11650
Synonyms: bronchopulmonary dysplasia of newborn; bronchopulmonary dysplasias; Chronic lung disease of prematurity; Neonatal chronic lung disease; neonatal chronic respiratory disease; perinatal bronchopulmonary dysplasia
Parent terms: is a Ventilator-Induced Lung Injury; is a Premature Infant Diseases
